# RELB (RELB proto-oncogene, NF-kB subunit)

Organism: Homo sapiens
Source: ChEA3 tissue library, skin
Content: genes co-expressed with the factor in samples of this tissue

Co-expressed genes (300):
NFKB2, TNIP1, EHD1, TNFAIP3, SBNO2, MAPKAPK2, C1QTNF1, NFKB1, DAPK3, RELA, ZC3H12A, PPP1R18, NFKBIE, SDF4, MGAT4B, ICAM1, RAB35, TSC22D4, VPS37C, GNB2, TRAF3, INF2, PDLIM4, ZNF865, GRINA,
MAP2K2, TFE3, PPP2R5B, SRC, TLE5, UBE2Z, MAP7D1, PML, TNFAIP2, PLXNB2, MAFK, AKT1S1, CSNK1G2, EVI5L, AP2A1, TNIP2, PIEZO1, SCYL1, OGFR, CDC42EP1, RAB5C, CH507-9B2.1, FZR1, REXO1, CXCL3,
SLC39A13, CORO1B, PPP1R9B, PPP1R12C, ZNF787, ATXN7L3, PPP6R1, TICAM1, FURIN, TMEM184B, PLEKHM2, HSF1, YKT6, MAN2B1, FKBP8, CD151, BMP1, ECE1, SLC75A1, TRIM47, NUCB1, TBC1D10A, FBRS, CXCL1, UBE2J2,
STARD3, GNA11, CHMP4B, KLF16, GJD3, SLC38A10, SORBS3, ARID5A, CLIP2, HOMER3, VASP, ERF, GNAI2, CHPF, TMEM132A, ARHGEF2, ZDHHC1, P4HB, PITPNM1, IL4R, IL6, ZNF653, IRAK2, CHPF2, CSF1,
CTDSP1, UBXN6, CNOT12, AP5Z1, SCAF1, STX5, BCL9L, ZBTB45, FBXW5, NFKBIL1, STUB1, MAF1, LMF2, ZDHHC18, MGAT1, ISY1-RAB43, DGKZ, ZNF598, ARSA, PFKL, UBTD1, RIC8A, ZYX, MICALL2, TMEM259,
RARA, TNFRSF1A, QSOX1, PNPLA2, DNAJC5, CIC, STK11, ARHGDIA, GRN, ABL1, AP2A2, ARL8A, LEMD2, LRP10, WIZ, ZC3H7B, ZNF358, AKT1, RAB11B, SLC52A2, ZC3H3, GPC1, CDC42EP5, NIBAN2, BCL3,
KCTD5, BCAR1, RALY, COPE, TBC1D9B, RAB1B, G6PD, EML3, ZNF777, PLD3, ZNF282, OTUD5, DRAP1, FPGS, GMIP, HGS, CRTC2, PLEKHF1, GSK3A, CCL2, RIN3, LIF, SHB, CEBPB, NFKBIA,
BOK, TP53I13, TNFAIP1, DLST, COL6A1, AC005943.2, GIPC1, CCM2, ZFAND3, TPD52L2, SLC12A4, CDC37, R3HDM4, SCAMP4, UBALD1, MAPK11, EPN1, SEC61A1, FSCN2, SQSTM1, PNPLA6, TOLLIP, RNF126, SIX5, ARHGEF1,
SZRD1, CSK, TMEM250, CLPTM1, TRIP10, EFHD2, ELF4, COL6A2, RPS6KA4, AMPD3, PIM3, MMP14, CD81, MAN1B1, SURF4, ARRDC2, NSMF, SH3BP5L, UPF1, ELK1, CANT1, PHC2, RAB11FIP5, TRAF7, SEPTIN9,
MARK4, PIP5K1C, USF2, TRPC4AP, TMED9, NHLRC1, PEA15, CEP170B, IMPDH1, STAT6, TMEM115, ATF5, ZNF710, CTSZ, LRRC73, B4GALT2, AGPAT2, PFN1, ZDHHC5, STRN4, EHBP1L1, TPCN1, LY6E, GPR137, TNFRSF12A,
TMEM129, CHMP1A, FAM89B, RRAS, LAMP1, SPATA2L, SGTA, GNL1, SIN3B, RP1-130H16.18, IER3, EGLN2, NELFB, TSPAN4, DOHH, IRF2BP1, CCDC106, SLC4A2, MXD4, CNTNAP1, ZFPM1, DPP7, MED25, MAPK7, UNC93B1,
USP20, EVA1B, RAB43, SH3GL1, AGAP3, RTN2, NAPA, CCDC9, TYK2, DAB2IP, COL16A1, PRKACA, ZER1, TNRC18, LRFN4, BTBD2, DLGAP4, RIPOR1, MAP1LC3A, MYO1C, SBF1, CAPN1, TRIM8, GRK2, TRIP6
